nifedipine CTD 00006395
Homo sapiens, Enrichr library DSigDB

Set type: genes related to a drug: targets, kinase assay hits, perturbation signatures and literature links
Resource: http://tanlab.ucdenver.edu/DSigDB/DSigDBv1.0/

Genes (85):
- PLIN5 (perilipin 5)
- CYP1A2 (cytochrome P450 family 1 subfamily A member 2)
- DRD1 (dopamine receptor D1)
- KDM4E (lysine demethylase 4E)
- MMP9 (matrix metallopeptidase 9)
- NAMPT (nicotinamide phosphoribosyltransferase)
- ABCB11 (ATP binding cassette subfamily B member 11)
- BCL2 (BCL2 apoptosis regulator)
- CREB1 (cAMP responsive element binding protein 1)
- NR1I2 (nuclear receptor subfamily 1 group I member 2)
- APOA1 (apolipoprotein A1)
- TNFAIP3 (TNF alpha induced protein 3)
- GSTP1 (glutathione S-transferase pi 1)
- MYH10 (myosin heavy chain 10)
- RGS4 (regulator of G protein signaling 4)
- PTGS2 (prostaglandin-endoperoxide synthase 2)
- FOS (Fos proto-oncogene, AP-1 transcription factor subunit)
- IGF1 (insulin like growth factor 1)
- KCNA3 (potassium voltage-gated channel subfamily A member 3)
- PLIN1 (perilipin 1)
- SOD2 (superoxide dismutase 2)
- SLC22A1 (solute carrier family 22 member 1)
- CBX1 (chromobox 1)
- TPD52 (tumor protein D52)
- ALDH1A1 (aldehyde dehydrogenase 1 family member A1)
- ABCC3 (ATP binding cassette subfamily C member 3)
- HIF1A (hypoxia inducible factor 1 subunit alpha)
- AR (androgen receptor)
- MAPT (microtubule associated protein tau)
- ATXN2 (ataxin 2)
- HGF (hepatocyte growth factor)
- CACNA1B (calcium voltage-gated channel subunit alpha1 B)
- OLR1 (oxidized low density lipoprotein receptor 1)
- NOS3 (nitric oxide synthase 3)
- FGF7 (fibroblast growth factor 7)
- ABCB1 (ATP binding cassette subfamily B member 1)
- NOS2 (nitric oxide synthase 2)
- HPGD (15-hydroxyprostaglandin dehydrogenase)
- CYP2C8 (cytochrome P450 family 2 subfamily C member 8)
- MDM4 (MDM4 regulator of p53)
- APBA1 (amyloid beta precursor protein binding family A member 1)
- ABHD5 (abhydrolase domain containing 5, lysophosphatidic acid acyltransferase)
- NFE2L2 (NFE2 like bZIP transcription factor 2)
- NFKB1 (nuclear factor kappa B subunit 1)
- MPI (mannose phosphate isomerase)
- TDP1 (tyrosyl-DNA phosphodiesterase 1)
- MAPK1 (mitogen-activated protein kinase 1)
- AHR (aryl hydrocarbon receptor)
- TP53 (tumor protein p53)
- MYC (MYC proto-oncogene, bHLH transcription factor)
- NR1H4 (nuclear receptor subfamily 1 group H member 4)
- MDM2 (MDM2 proto-oncogene)
- VDR (vitamin D receptor)
- CYP19A1 (cytochrome P450 family 19 subfamily A member 1)
- CYP2C9 (cytochrome P450 family 2 subfamily C member 9)
- PRKN (parkin RBR E3 ubiquitin protein ligase)
- VEGFA (vascular endothelial growth factor A)
- REN (renin)
- IGF2 (insulin like growth factor 2)
- CACNA1C (calcium voltage-gated channel subunit alpha1 C)
- KCNJ1 (potassium inwardly rectifying channel subfamily J member 1)
- SLC22A5 (solute carrier family 22 member 5)
- SERPINB2 (serpin family B member 2)
- HSD17B10 (hydroxysteroid 17-beta dehydrogenase 10)
- CYP2C19 (cytochrome P450 family 2 subfamily C member 19)
- BAZ2B (bromodomain adjacent to zinc finger domain 2B)
- FGF2 (fibroblast growth factor 2)
- APOA2 (apolipoprotein A2)
- ATAD5 (ATPase family AAA domain containing 5)
- SLC22A4 (solute carrier family 22 member 4)
- PDCD4 (programmed cell death 4)
- MYH11 (myosin heavy chain 11)
- AKT1 (AKT serine/threonine kinase 1)
- CXCL8 (C-X-C motif chemokine ligand 8)
- CYP2D6 (cytochrome P450 family 2 subfamily D member 6 (gene/pseudogene))
- GMNN (geminin DNA replication inhibitor)
- SLC22A3 (solute carrier family 22 member 3)
- NR3C1 (nuclear receptor subfamily 3 group C member 1)
- PLA2G4A (phospholipase A2 group IVA)
- EHMT2 (euchromatic histone lysine methyltransferase 2)
- CYP3A4 (cytochrome P450 family 3 subfamily A member 4)
- SLC12A5 (solute carrier family 12 member 5)
- MPHOSPH8 (M-phase phosphoprotein 8)
- GAPDH (glyceraldehyde-3-phosphate dehydrogenase)
- DRD3 (dopamine receptor D3)
